Organism: Homo sapiens
Source: Enrichr library Rare Diseases AutoRIF ARCHS4 Predictions
Set type: genes associated with a disease
Resource: https://amp.pharm.mssm.edu/geneshot/

Genes (200):
ABTB1, AC018755.18, ACSL1, ADA2, ADAM8, ADCY7, ADGRE1, ADGRE2, ADGRE5, ADGRG3, ALOX5, AMPD3, AOAH, AP5B1, APBB1IP, APOBEC3A, APOBR, AQP9, ARAP1, ARHGAP25, ARHGAP27, ARHGAP30, ARHGAP45, ARHGAP9, ARRB2,
ATG16L2, BCL3, BCL6, C5AR1, CASP4, CASP5, CCR1, CCR5, CD300LB, CD4, CD53, CDC42SE1, CEACAM3, CFP, CHST15, CLEC4E, CLEC7A, CORO1A, CPPED1, CSF2RB, CTSS, CXCR1, CXCR2, CYBB, CYTH1,
CYTH4, DDX60L, DHX58, DOCK2, DOCK8, DOK3, DPEP2, EFHD2, EHD1, ELF4, EMILIN2, EVI2B, FCER1G, FCGR2C, FFAR2, FGD3, FGR, FMNL1, FPR1, FPR2, GBP2, GLT1D1, GMIP, GPR84, GPSM3,
HCK, HCLS1, HELZ2, HK3, HLA-A, HLA-B, HLA-E, HRH2, IGSF6, IL10RA, IL17RA, IL6R, IRF1, ITGAM, ITGAX, JAML, LAPTM5, LCP1, LCP2, LGALS9, LILRA1, LILRA2, LILRA5, LILRA6, LILRB1,
LILRB2, LILRB3, LILRB4, LITAF, LRRC25, LSP1, LYN, MAN2B1, MEFV, MNDA, MPEG1, MX2, MXD1, MYO1F, MYO9B, NADK, NAMPT, NBEAL2, NCF1, NCF1B, NCF1C, NCF2, NCF4, NCKAP1L, NFAM1,
NINJ1, NOD2, NPL, OSCAR, P2RY13, PARVG, PIK3AP1, PIK3CD, PIK3R5, PILRA, PLBD1, PLCB2, PLEKHO2, PPM1M, PPP1R18, PRKCD, PROK2, PSTPIP1, PTAFR, PTPRC, PTPRE, RASGRP4, RASSF2, RASSF5, RHOG,
RIN3, RNF149, RNF19B, SBNO2, SECTM1, SELPLG, SIGLEC1, SIGLEC14, SIGLEC5, SIGLEC9, SIRPA, SIRPB1, SIRPB2, SLC11A1, SLC15A3, SLC43A2, SMAP2, SOD2, SPI1, SQOR, STAT6, STX11, STXBP2, TAP1, TBXAS1,
TCIRG1, THEMIS2, TLR1, TLR2, TLR4, TLR6, TLR8, TMEM71, TNFAIP2, TNFRSF10C, TNFRSF1B, TNIP1, TREM1, TRIM25, TYMP, TYROBP, UNC93B1, VASP, VAV1, VNN2, VSIR, WAS, WIPF1, ZC3H12A, ZDHHC18

Gene list: Muckle-Wells syndrome
